Organism: Homo sapiens
Source: Gene Ontology annotations
Aspect: molecular function
Evidence codes: IBA biological aspect of ancestor; IDA direct assay; IEA electronic annotation

Genes annotated directly (2):
- ALPL: enables, IDA PMID:41145834; IEA
- PHOSPHO1: enables, IDA PMID:15175005; IBA; IEA

GO term: phosphocholine phosphatase activity
Catalysis of the reaction: phosphocholine + H2O = choline + phosphate.
Identifier: GO:0052731
Parent terms: is a phosphatase activity
